# protein localization to synapse

Organism: Sus scrofa
Source: Gene Ontology annotations
Aspect: biological process
Evidence codes: IBA biological aspect of ancestor; IEA electronic annotation

Any process in which a protein is transported to, and/or maintained at the synapse, the junction between a nerve fiber of one neuron and another neuron or muscle fiber or glial cell.

Genes annotated directly (4):
- BSN (bassoon presynaptic cytomatrix protein): involved in, IBA; IEA
- DLG1 (discs large MAGUK scaffold protein 1): involved in, IBA
- RIC1 (RIC1 homolog, RAB6A GEF complex partner 1): involved in, IBA
- STAU2 (staufen double-stranded RNA binding protein 2): involved in, IBA

Genes annotated directly: involved in, IEA (4):
COLQ, NLGN1, NPHS1, SHANK1

Further genes annotated to more specific terms (23):
MECP2 C1QL3 NSG1 NETO1 LGI1 C1QL2 NRXN1 ERBIN ERBB2 GRIP2 RAB8A DLG2 CACNG2 LHFPL4 A0A287A4G3 SCRIB HSPB1 MAP1A NETO2 ERBB4 NRXN3 RAB11A CACNG7

Identifier: GO:0035418
Synonyms: protein localisation to synapse
Parent terms: is a protein localization to cell junction
Child terms with annotated genes: protein localization to postsynapse (18); gephyrin clustering involved in postsynaptic density assembly (3); protein localization to presynapse (5)
